PMC3259089-1757-2215-4-21.nxml--Up-Regulated
Homo sapiens, Enrichr library Rummagene signatures

Study: PMC3259089
Set type: gene sets mined from supplementary tables of open-access papers
Resource: https://rummagene.com/

Labelled up (22):
CCL26, SPOCK2, MAF, RFTN1, MT1X, APOE, CDH11, NPC2, APOC1, FABP5, SOX21, MT2A, ITIH2, FABP5P3, KANK4, RRAGD, PRSS8, SPINT2, CADM1, MSMB, RENBP, SCD
